dorsal vessel heart proper cell fate commitment
Drosophila melanogaster, Gene Ontology annotations

The commitment of dorsal vessel cardioblast cells to a heart proper cell fate and their capacity to differentiate into heart cells. An example of this process is found in Drosophila melanogaster.

Identifier: GO:0035053
Parent terms: is a cell fate commitment involved in pattern specification; is a cardiac cell fate commitment; part of embryonic heart tube anterior/posterior pattern specification
Aspect: biological process
Evidence codes: IEP expression pattern; IMP mutant phenotype; TAS traceable author statement

Genes annotated directly (2):
- abd-A (abdominal A): involved in, IMP PMID:12397110; IEP PMID:12435360; IMP PMID:12435360; TAS PMID:12837580; 1 more
- EcR (Ecdysone receptor): involved in, IMP PMID:16284119
